Human rhinovirus B84 1C
Homo sapiens, Enrichr library Virus-Host PPI P-HIPSTer 2020

Set type: human proteins that interact, or are predicted to interact, with a virus or viral protein
Resource: http://phipster.org/

Genes (41):
SRC, CFHR3, SVEP1, GRB2, BAG3, SCN2B, HAPLN1, SELP, C4BPB, FN1, EP300, CFH, APP, FBLN7, ITSN1, IGSF3, BRCA1, ATM, MPZL3, CSMD2, STAT3, VCAM1, CFHR5, VSTM2B, CD8B,
ICAM1, CFHR1, CD55, CFHR4, ICOS, CSNK2A1, CD8A, NMT1, CSMD1, JAML, CD101, CFHR2, SUMO2, SRPX, NPM1, TIMD4
